Phenotype: Rhinorrhea
Species: Homo sapiens
Database: Human Phenotype Ontology gene annotations
Description: Increased discharge of mucus from the nose.
Identifier: HP:0031417
Synonyms: Nasal Discharge; Runny Nose
Parent terms: is a Abnormal nasal mucus secretion

Genes with this phenotype in their diseases (9):
- LRRC56 (leucine rich repeat containing 56): ciliary dyskinesia, primary, 39 (OMIM:618254, 1/2)
- DNAH1 (dynein axonemal heavy chain 1): ciliary dyskinesia, primary, 37 (OMIM:617577, 1/1)
- CCDC39 (coiled-coil domain 39 molecular ruler complex subunit): primary ciliary dyskinesia 14 (OMIM:613807, 11/11)
- SCN9A (sodium voltage-gated channel alpha subunit 9): paroxysmal extreme pain disorder (OMIM:167400)
- IKZF2 (IKAROS family zinc finger 2): ICHAD syndrome (OMIM:621234, 1/1)
- SDHD (succinate dehydrogenase complex subunit D): Carcinoid syndrome (ORPHA:100093, occasional)
- ODAD1 (outer dynein arm docking complex subunit 1): primary ciliary dyskinesia 20 (OMIM:615067)
- CCDC40 (coiled-coil domain 40 molecular ruler complex subunit): primary ciliary dyskinesia 15 (OMIM:613808, 31/34)
- SREBF1 (sterol regulatory element binding transcription factor 1): hereditary mucoepithelial dysplasia (OMIM:158310)
